UUCUUCU
Homo sapiens, miEAA, miRBase Seed family mature

microRNAs (2):
hsa-miR-4659a-3p, hsa-miR-4659b-3p
